Congenital porphyria
Homo sapiens, Enrichr library Rare Diseases GeneRIF ARCHS4 Predictions

Set type: genes associated with a disease
Resource: https://www.ncbi.nlm.nih.gov/gene/about-generif

Genes (200):
ABCA7, ABCB10, ABCB10P4, ADIPOR1, AHSP, ALAD, ANK1, ANP32B, ANXA11, ARAP1, ARPC1B, ASCC2, BCL2L1, BLVRB, BMP2K, BSG, BTK, CA1, CAT, CCND3, CDC34, CISH, CLIC1, CNPPD1, CPOX,
CR1L, CREG1, CTC-756D1.1, DHRS13, DMTN, DNM2, E2F2, E2F4, EHBP1L1, EIF2AK1, ELF4, EPB41, EPB42, EPOR, ERFE, ERMAP, FAM117A, FAM178B, FBXO7, FECH, FERMT3, FHDC1, FKBP8, FOXO4, FURIN,
GAGE1, GATA1, GFI1B, GFUS, GMPR, GPSM3, GRK6, GSTO1, GTPBP2, GUK1, GYPA, GYPB, GYPC, GYPE, HBA1, HBA2, HBB, HBBP1, HBD, HBG1, HBG2, HBM, HBQ1, HEMGN, HK1,
HMBS, HPS1, IFIT1B, KCNH2, KEL, KLF1, LPIN2, LRP10, LYL1, MAF1, MAGEC2, MAN2A2, MAP2K3, MARCHF8, MED25, MFSD2B, MIMS2, MINPP1, MKNK2, MPP1, MSRB1, MTHFR, NADK, NATD1, NCF4,
NCOA4, NFE2, NMU, NPRL3, NR1H2, NUCB1, NUDT4, NUDT4B, NUDT4P2, OAZ1, OR2W3, OR51B4, OSBP2, PCTP, PGLYRP1, PHF19, PHOSPHO1, PICALM, PIGQ, PIM1, PKLR, PRAME, PSMF1, PYCR2, R3HDM4,
RAB3IL1, RAC2, RAD23A, RANBP10, RBM38, REEP4, RFESD, RHAG, RHCE, RHOG, RILP, RIPOR3, RNF10, RNF123, RPS6KA1, SHARPIN, SHKBP1, SIAH2, SLC1A5, SLC25A37, SLC25A39, SLC38A5, SLC43A3, SLC4A1, SLC6A9,
SLFN14, SMAP2, SMIM1, SPI1, SPN, SPTA1, SPTB, ST6GALNAC4, STAT5A, STAT5B, STK11, STK40, STOM, STRADB, STXBP2, TAGLN2, TAL1, TALDO1, TANGO2, TBC1D22B, TESC, TFDP1, TFR2, TFRC, TGFB1,
THEMIS2, TLCD4, TLN1, TMBIM1, TMC6, TMCC2, TRAPPC14, TREML2, TRIM10, TRIM58, TSPAN17, TSPO, TSPO2, TYK2, UBAC1, UBXN6, UNC13D, UROD, VASP, WDR81, WDTC1, XK, XPO7, YIF1B, YPEL4
